Organism: Rattus norvegicus
Source: miRDB v6.0
Method: targets predicted by MirTarget, scored from 50 to 100; a score above 80 is most likely real

Predicted targets, score 80 to 90 (32):
- Acp3 (acid phosphatase 3)
- Atcay (ATCAY kinesin light chain interacting caytaxin)
- Cers5 (ceramide synthase 5)
- Col23a1 (collagen type XXIII alpha 1 chain)
- Dkk2 (dickkopf WNT signaling pathway inhibitor 2)
- Eif6 (eukaryotic translation initiation factor 6)
- Elmod2 (ELMO domain containing 2)
- Glg1 (golgi glycoprotein 1)
- Glul (glutamate-ammonia ligase)
- Gtf2h1 (general transcription factor IIH subunit 1)
- Il1rl1 (interleukin 1 receptor-like 1)
- Inhbc (inhibin subunit beta C)
- Ino80 (INO80 complex ATPase subunit)
- Kcnk1 (potassium two pore domain channel subfamily K member 1)
- Kng1 (kininogen 1)
- Kng2 (kininogen 2)
- Lamp5 (lysosome associated membrane protein 5)
- Mab21l2 (mab-21 like 2)
- Mpc2 (mitochondrial pyruvate carrier 2)
- Msrb2 (methionine sulfoxide reductase B2)
- Neu3 (neuraminidase 3)
- Nop58 (NOP58 ribonucleoprotein)
- Nsg2 (neuronal vesicle trafficking associated 2)
- Oas1d (2'-5' oligoadenylate synthetase 1D)
- Ogn (osteoglycin)
- Prkag3 (protein kinase AMP-activated non-catalytic subunit gamma 3)
- Rbm7 (RNA binding motif protein 7)
- Satl1 (spermidine/spermine N1-acetyl transferase-like 1)
- Six6 (SIX homeobox 6)
- Slc22a23 (solute carrier family 22, member 23)
- Tmem114 (transmembrane protein 114)
- Yipf4 (Yip1 domain family, member 4)

Predicted targets, score 90 to 100 (7):
Mex3c, Slc35f1, Trpm3, Mx1, Ptprz1, Palm2akap2, Jakmip2

microRNA: rno-miR-125a-3p
